Relations of Homo sapiens ZNF770 in MSigDB transcription factor motif sets, through Pathway Commons

ZNF770 has its expression controlled by FOXO4; MSX1; NRF1.